Gene list: Ganglioside GD1a (d18:0/18:1(9Z))
Species: Homo sapiens
Database: Harmonizome dataset HMDB Metabolites of Enzymes
Link: http://www.hmdb.ca/metabolites/HMDB11782
Set type: metabolite
Association: protein-metabolite associations by manual literature curation
Measurement: association by literature curation

Genes (39):
- B3GALT5 (beta-1,3-galactosyltransferase 5)
- B3GNT5 (UDP-GlcNAc:betaGal beta-1,3-N-acetylglucosaminyltransferase 5)
- CD1A (CD1a molecule)
- CD1B (CD1b molecule)
- CD1C (CD1c molecule)
- CD1D (CD1d molecule)
- CD1E (CD1e molecule)
- CPTP (ceramide-1-phosphate transfer protein)
- GBA2 (glucosylceramidase beta 2)
- GBGT1 (globoside alpha-1,3-N-acetylgalactosaminyltransferase 1 (FORS blood group))
- GLTP (glycolipid transfer protein)
- GLTPD2 (glycolipid transfer protein domain containing 2)
- GM2A (ganglioside GM2 activator)
- GPAA1 (glycosylphosphatidylinositol anchor attachment 1)
- LBP (lipopolysaccharide binding protein)
- NPC2 (NPC intracellular cholesterol transporter 2)
- PIGA (phosphatidylinositol glycan anchor biosynthesis class A)
- PIGB (phosphatidylinositol glycan anchor biosynthesis class B)
- PIGC (phosphatidylinositol glycan anchor biosynthesis class C)
- PIGF (phosphatidylinositol glycan anchor biosynthesis class F)
- PIGG (phosphatidylinositol glycan anchor biosynthesis class G (EMM blood group))
- PIGH (phosphatidylinositol glycan anchor biosynthesis class H)
- PIGK (phosphatidylinositol glycan anchor biosynthesis class K)
- PIGL (phosphatidylinositol glycan anchor biosynthesis class L)
- PIGM (phosphatidylinositol glycan anchor biosynthesis class M)
- PIGN (phosphatidylinositol glycan anchor biosynthesis class N)
- PIGO (phosphatidylinositol glycan anchor biosynthesis class O)
- PIGP (phosphatidylinositol glycan anchor biosynthesis class P)
- PIGQ (phosphatidylinositol glycan anchor biosynthesis class Q)
- PIGS (phosphatidylinositol glycan anchor biosynthesis class S)
- PIGT (phosphatidylinositol glycan anchor biosynthesis class T)
- PIGU (phosphatidylinositol glycan anchor biosynthesis class U)
- PIGV (phosphatidylinositol glycan anchor biosynthesis class V)
- PIGW (phosphatidylinositol glycan anchor biosynthesis class W)
- PIGX (phosphatidylinositol glycan anchor biosynthesis class X)
- PIGY (phosphatidylinositol glycan anchor biosynthesis class Y)
- PIGZ (phosphatidylinositol glycan anchor biosynthesis class Z (Gwada blood group))
- PLEKHA8 (pleckstrin homology domain containing A8)
- PLEKHA8P1 (pleckstrin homology domain containing A8 pseudogene 1)
